CCP110 (Homo sapiens): relations recorded in MSigDB transcription factor motif sets

CCP110 has its expression controlled by ELK1; ETS1; FOXM1; MAZ; MEF2A; NR2F2; RFX1; TP53.